hsa-miR-451b
Homo sapiens, Harmonizome dataset TargetScan Predicted Conserved microRNA Targets

Link: http://www.targetscan.org/cgi-bin/targetscan/vert_70/targetscan.cgi?mirg=hsa-miR-451b
Set type: microRNA
Association: target gene-microRNA associations predicted using conserved miRNA seed sequences
Measurement: association by computational motif search

Genes (394):
TCF24 SRI PIP5K1A DSTN SP2 SLC25A30 TACC2 IRS2 EED CUX1 TOX3 STXBP6 TVP23B DNER TVP23C VPS13C GABRG3 SEMA3F UBE2E1 ERLIN2 UNC79 USP44 LGR4 GNA13 FNTA
RHOA RNF168 PCLAF ACAP2 YIPF3 ETNK1 EDEM1 ZFHX3 DDX46 PRRX1 KITLG CILP PGM5 NPTX1 INO80D NEXMIF WAC SHPRH NELL1 ABCC5 GPATCH4 PRRT1 KCNMB3 PABPC1 CDK2
PABPC3 SLC71A2 SPTSSA CLINT1 EHF ADAMTS2 KHSRP PRKCE LMO3 VGLL3 AK4 PDCD6IP MARCHF7 MAP3K1 ARPP21 ARHGEF17 ZBTB34 KRT85 SYTL4 TRANK1 MYT1L RBM14 DCBLD2 CD96 FAM131B
ADCY3 PTPRE AQP9 MIDEAS JOSD1 SRSF1 SLC22A17 IGBP1 ARHGEF7 JPH1 FAM171B ELOVL3 BDP1 TSN OLFM3 TLK2 AAK1 TDG MAP3K2 KIAA0232 TBC1D15 CCDC152 STRN3 CERS3 NAPEPLD
LATS1 MPO FAF2 LEMD3 RFFL FCHO2 RBM47 CADPS MYOM2 SUMO3 PLS3 SETD3 NUAK2 PDS5B ARPC5 CBX5 TC2N RBBP5 GRM7 GLUL ZHX2 PPP1R16B REV3L KRT40 TMEM115
HECW2 CELF5 AEBP2 PHAF1 YLPM1 PTP4A1 PAX7 TERF2 CERK VANGL2 ZDHHC9 PDPR ATXN2 C1orf52 UXS1 AP1AR NCBP3 F13A1 MRTFB KCNG3 FLRT3 ZNF106 EPB41 SH2D1A FST
TMOD2 RELA KHDRBS3 FAM229B DDX10 H3-3B GALNT15 MRAP2 DOK6 GLCCI1 CHFR ARMCX5-GPRASP2 GPRASP2 MRPL52 MAP6 RABL3 MED13 C1orf210 TGFB3 RUNX1 MPZL1 KCTD7 PAX5 SLC17A6 BAZ1B
SCGB1D1 PPP3R1 GRHL2 PABIR2 RHO CTDSPL2 LRRFIP1 UBE2E3 MME NOL4L INTS6 TRIM3 KPNA3 CPEB4 SIAH2 MEF2D IL11RA SRSF5 CUL3 BTRC CTNND2 TTC13 SNW1 SAMD4A TFAP2D
RIN2 MTURN NOS1AP ORC2 VAPA PLPP3 RGS7BP NNAT AGO4 HTR2C FAM120A PLXND1 TMEM35A DMP1 ARX ATP1B4 UQCC1 MAPK10 ZBTB43 SHTN1 ASB4 PRUNE2 MARCHF5 SLC37A2 S1PR3
KPNA6 BDNF TBC1D14 KCNT2 PARM1 GPRC5C BCL2L2 AMD1 NDFIP2 MIEF1 NDFIP1 ZFTA RASGRF1 LCOR NUDCD3 FOXP2 HIPK2 ZNF148 UNC5C GABARAPL1 SSTR1 TULP4 NRXN3 AGFG1 GPR37L1
CCND2 DYNLL2 UNC45B PLA2G15 NAA15 CELF2 POU2F1 PTGFRN RPP25 RIMOC1 ZFAND3 DNAJB2 EMC1 KRTAP4-4 BMPR2 DSEL SORT1 TTC33 WDHD1 SLC25A44 NRF1 MIA3 HOXC11 ENAH CDIN1
SOX11 RAB18 ZNF628 PUM1 BNC2 PDE10A TUB PAG1 CANX DIAPH1 SLC26A2 SLC15A2 SMARCD1 ADD2 HIC2 ENPP1 UBE2Q1 LMTK2 NFIB NETO1 ARPC4 NR4A2 ANKRD34A USP22 ZNF518A
SEMA6A RALBP1 MAPK14 POM121 KPNA4 STIMATE ZXDC POM121C NHLH1 KCNJ11 MSL1 EGLN2 MAF JADE1 HNRNPA2B1 HDAC4 GRB2 TMEM132E ARRB1 STRN BACE1 GPRC5B ZNF280B MCUR1 DCUN1D3
EPG5 PRKAB2 NFAT5 ZNF532 PRKACA NRK USP47 FASTKD2 LYPD6 CBFA2T3 ADCY9 JRK GPR155 SYNPO BTBD7 TK2 RAB8B SLITRK4 SCN2B XIAP CASK DCX PURA GNB4 GRIA3
GABRB3 BCAT1 ATAD2B SLC6A17 SYDE1 ETV1 FBXO32 BACH2 AKT3 KCNN3 BMF GIGYF2 MED22 TRPS1 LINC03122 ZMYM2 FBXL20 DNAJC18 SLITRK3 MED1 CARM1 SLC38A12 CNP ANKFY1 AMER1
WWC3 GNL3L MCTS1 BRWD3 ZC3H12B BEND4 KLHL18 SRCIN1 IGSF9B BMP8A SMAD2 PEG10 EPB41L5 GALNT10 BSN ITPKB ABHD2 MINAR1 CACNA1C
